Cerrena unicolor: curated Gene Ontology annotations
Source: UniProt-GOA
Evidence codes: EXP inferred from experiment; IDA direct assay; ISS sequence or structural similarity

lignin catabolic process (biological process, GO:0046274)
- P86327 (Laccase-C2): involved in, IDA PMID:20175123
- P86328 (Laccase-C1): involved in, IDA PMID:20175123

hydroquinone:oxygen oxidoreductase activity (molecular function, GO:0052716)
- P86327: enables, IDA PMID:20175123
- P85430 (Laccase-2d): enables, EXP PMID:19283431
- P86328: enables, IDA PMID:20175123

extracellular region (cellular component, GO:0005576)
- P86327: located in, IDA PMID:20175123
- P85149 (Laccase-2): located in, ISS
- A0A0A7EQR3 (4-O-methyl-glucuronoyl methylesterase): located in, EXP PMID:25425346
- P85308 (Laccase-1b): located in, ISS
- P86328: located in, IDA PMID:20175123
